Organism: Mus musculus
Source: Enrichr library MGI Mammalian Phenotype Level 3
Set type: genes associated with a phenotype

Genes (1459):
Cyp19a1, Ocrl, Depp1, Nmur1, Enox2, Pcdhga1, Mknk2, Mknk1, Atf1, Pgm1, Efna3, Plpp3, Csn2, Itgb5, Matn2, Ndufs4, Sema3b, Tmprss11a, Kdm1b, Slc39a4, Nat2, Sp6, Bmp7, Ktn1, Kif5c,
RGSC269, Fen1, Tacc2, Sall2, Tab3, Fosl1, Txnip, Pkd1, Cpa1, Axin1, Hnf4a, Tfap2a, Etl4, Sox18, Il20rb, Prdm1, Psca, Ctnna1, Notch4, Ptger4, Mnx1, Cacng7, C3, Tacc3, Map2k2,
Mrc2, Frat2, H1f0, Mbd3l1, Oprm1, Kcna3, Flvcr1, Zbtb33, Etnk2, Sord, Apbb2, Atp8a1, Gabarap, Rtn4, Sox9, Pck1, Htr1d, Syt7, Ptpn11, Ikbkg, Foxn1, Kitl, Itpr3, Wdr77, Smc1b,
Angptl1, Tfec, Lin7c, Lmbr1, Calcr, Bpifb3, Glod5, Chrnb2, Rab27b, Ccn2, Mir499, Sspn, Aldh1a3, Cyp26a1, Nos3, Neil3, Col4a6, E2f8, Krt19, Cbx1, Bace1, Fbxo15, MIR17-92, Pip5k1a, Lrp8,
Map7d2, En1, Rps28, Prkg1, Il17rd, Myb, Helz, Hoxa7, Derl3, Wnt6, Epor, Sema5a, RR4, Pi4k2a, Dicer1, Nct1, Ldb2, Tbx22, Fkbp5, Hoxd, Kcnab2, Cited2, Vcan, Epb41l2, Lamc1,
Slc30a4, Atp1b1, Bach1, Fgf2, Ceacam10, Tfam, Spmap2, Sfrp2, Adamts5, Mre11a, Lims1, Gnrhr, Pax5, Mapk11, Pepc, Plekhb1, Clip2, Adam21, Igsf1, Zfpm1, Mapkapk5, Ctps2, Raf1, Slc25a40, Mcl1,
Folr2, Il23a, Sfrp5, Igh-J, Apba2, Atg5, Nr3c1, Dppa5a, Mib2, Mir133a-2, Sod3, Akap12, Tro, Tfeb, Ube2n, Wt1, Kmt5c, Macroh2a1, Hip1r, Foxa2, Sulf1, H19, Terf1, Numb, Fes,
Sncb, Inhba, Hmgcr, Aopep, Cd79a, RGSC1520, Fgfrl1, Slc24a5, Eif2ak4, Tmprss2, Aph1c, Sat1, Ets2, Dppa4, Cxcr1, Hspb1, Ftsj1, Adam9, Mir132, Eda2r, Hdac8, Ssh3, Pkib, Pten, Tep1, Rflnb,
Cdc25c, Mtm1, B4galt6, Top2b, Dlc1, Odc1, Ppp1r13b, Pcolce2, Grin3a, Pygo1, Rb1cc1, Fn1, Apba3, Vamp2, Gabrg2, Peg12, Gpr82, Gclc, Dab1, Itga5, Or55b10, Ppef2, Rhox9, Myf5, Fkrp,
Pcp2, Stx1a, Arx, Grk2, Ugcg, Zap70, Ackr4, Coch, Nras, Flt1, Zfpm2, Fzd4, Ods, Ehd1, Bag4, Apbb1, Scnn1b, Atr, Crhr1, Acsl4, Epn1, Cbln1, Spock1, Prpf19, Atf2,
Pkd2, Smad5, Atp7a, Creb1, Matk, Galnt10, Tpi1, Arhgap6, Fgf1, Ccr10, Ptprcap, Sphk1, Egr2, Mapk14, Adgra3, Hoxa1, Hey1, Rps6kb2, Stk3, Eya1, Bmpr1a, Smpx, Stc1, Slc31a1, Oxtr,
Noxa1, Rab3b, Calb2, Rfx3, Pkp3, Rag2, Olfml3, Wasl, Gsc2, Mrgprd, Gbx2, Zfp704, Gata3, Cftr, Drd5, Plpp2, Dsc1, Dpagt1, Hoxa2, Itgb1bp1, Scamp1, Il6st, Bdnf, Fam184b, Ly6a,
Myh10, Zbtb32, Smad9, Tagln, Mitf, Tgif2, Gpr83, Pvalb, Isl1, Cyp3a13, Ascl3, Pgame2, Scel, Etv6, Pcbd1, Irx2, Nkx2-6, Eps8, Tmem123, E2f3, Nfatc3, Rassf1, Nfic, Irs3, Sox4,
Akt1, Ica1, RR3, Pou6f2, Magoh, Gsk3b, Myod1, RGSC755, Foxo4, Fap, Htr2b, Cadm1, Hcn4, Plec, Ablim1, Cst9, Tmprss6, Pkia, Adam33, Apex1, Gnaq, Ahnak, Aldh1a1, Runx1, Gfra1,
Veph1, Smurf1, Glt8d1, Epb41l1, Nbl1, Dppa3, Daxx, Klf5, MOS3, Vav1, Msc, B3galt5, Hmx3, H1f1, Ptpn3, Blk, Map2k5, Itga9, Cd2, St3gal1, Pdlim3, Frzb, Sirt4, Isl2, Trp63, Hoxb4,
Ifng, Grk4, Il10, Ebf2, soo, Ssbp3, Fmn1, Scnn1g, Gcgr, Fer, Ccr2, Kat2a, Ptprj, Fgfr3, Gcnt4, Klf2, Col1a1, S1pr1, Nfe2l2, Mtnr1b, Mc4r, Sptan1, Creb3l3, Ccl11, mwfh,
Psg23, Pcdh12, Adam10, Slamf6, Ncoa1, Blm, Tlr2, Bswt, Ppp5c, Six4, Grik1, Shisa4, Map1lc3b, Foxg1, Bambi, Gna15, Aph1b, Grpr, Bmpr2, Cd44, Dtnb, Pctp, Dpep1, Grm3, Klf3,
Htt, Lrp1b, Mvp, Usp9x, Sv2a, Notch1, Lrch2, Fasl, Jak2, Tpt1, Apobec2, Rgs2, Pmm1, Itgb3, Plch2, Nat3, n-TUtca2, Pkp4, Itih4, Dock7, Kdm5c, Csk, Tfe3, H1f3, Nkx6-2,
Nkx2-5, Gphb5, Cfb, Smtn, Slc6a4, Ezh2, Tcrd-V5, Gabra4, Pax6, Fhl2, Jade3, Ctsg, Inhbc, Scn1b, Esrra, Hoxa5, Hdx, Cacng6, Kcnk9, Mapk7, Il1rl1, Cyld, Adcy4, Sv2b, Insl5,
Ret, Ren2, Pkdcc, Lgals1, Npy1r, Git1, Gna12, Nagk, Ifi202b, Nrg4, Wnt4, Ceacam9, Ctsh, Ywhag, Rhox5, Prox1, Hccs, Lpar2, Itgb8, Smarcad1, Mmp17, Akap8, Nab1, Fgfr2, Lin7a,
Foxp3, Abl1, Lamp1, Trim33, Snx20, Dazap2, Ccr8, Fgf9, S100a1, Stx16, Lhx1, Stat5b, Nme1, Gja1, Capn3, Slc23a1, Cenpb, Cbln3, Tcf3, Cfp, Cdk5r2, Shisa5, Stk4, Ptprz1, Fam120c,
Prss8, Lin7b, Gata6, Slc22a2, Epha4, Gabrb3, Icmt, Ikbke, Pax1, Sp5, Lrrc10, Jag1, Maff, Inhbe, Rab3c, Hand1, Gata1, Myl2, Twist2, Syap1, Fzd6, Bub1, Myo5a, Ccr6, XIAF2,
Nxph3, Slc6a1, Zyx, Aldh3a1, Gadd45g, Ntrk3, Cd8a, Txlng, Wdr44, Rasgrp3, E2f2, Trdmt1, Suds3, S100a4, H1f8, Pdgfc, Kmt2b, Git2, H2-Ab1, Gpr37, Tra2b, Bloc1s4, Prkcg, Septin6, Vav3,
Stat5a, Erbb3, Klf4, Srms, Itgax, Rara, Alkbh8, Cer1, Fgf3, Klrg1, Cxcr6, Abcd1, Nr1h2, Npdc1, Hif1an, Sox6, Ccr1l1, Gabra6, Rps18, Cacna1a, Dlx5, Tgfbr2, Dkc1, Cnr1, Pclo,
Fstl4, Trgj2, XIAF1, Ctsz, Pals1, Drd2, Fgf4, Emx1, Proz, E2f6, Hdac1, Myl1, Tyr, Ctsw, Kpnb1, Adra2a, Atox1, Nfia, Elf1, Notch2, Ctnnb1, App, Rbm41, Edil3, Bcl2l11,
Rxrb, Ftmt, Dsc3, Podxl, Neurog3, Slc18a1, Kif4, Apobec3, Rasgrf1, F12, Bsx, Slfn1, Slc6a3, Pidd1, RR1, Bmpr1b, Gusb, Scnn1a, Evl, Pdgfrb, Timp2, Ins2, Tnfrsf4, Elane, Mras,
Aldh7a1, Crk, Ctla4, Mbd3l2, Kremen1, Fcgr2b, Fbxw7, Mapk13, Spi1, Il36rn, Mapk8ip3, Rad23a, HBB-AR, Ren1, Grk5, Mmp2, Sox5, Gsk3a, Thbd, Braf, Epb41l3, Dntt, Sox15, Mylk, Fat2,
Jam2, Cebpa, Bmf, Bard1, Dach2, Spag5, H1f6, Hoxb1, Ptgs2, Acacb, Lyst, Six2, Itpr2, Ccnd1, St8sia1, Tert, Stam2, Chat, Vip, Cdx1, Kat2b, Usf1, Anks1, Pmm2, Shisa3,
Aco1, Gtpbp1, Mcm2, Cdc20, Nr5a1, Id3, Egfl7, Gcnt1, Furin, Notch3, Igfbp2, Adamts13, Parvb, Lmo1, Pak6, Frat1, Vbp1, Kcns2, Cyp26c1, Brca1, Prf1, Pax7, Rxrg, Brsk1, Rbm10,
Syp, Nanos1, Cd40, Sirt7, Upk1b, Snrpn, Nck1, Rgs7bp, Trp53, Mkrn1, Sharpin, Diaph2, Hs6st2, Nfe2l3, Gpr37l1, Ankrd17, Lyz2, Bmx, Eppk1, Kcp, Klf11, Stat3, Or2b4, Alx3, Atp7b,
Gnrh1, Il17f, Mid1, Met, Nfkbib, Twsg1, Ptch1, Ttn, Ephb6, Kcnc3, Mmp10, Irf2, Hunk, Rbl2, Rev1, Nf2, Fgr, A3galt2, Pdpk1, Slc4a2, Dnah11, Acan, Adgre5, Kmt5a, Gprc5a,
Rgs5, Slc9b2, Add3, Rax, Cnmd, Syt10, Grin1, Diablo, Axd, Pah, Mc1r, Pafah1b3, Bcl2l10, Mtf1, Gcm1, Sbds, Pde6b, Mdm2, Smarcc1, Igsf9, Dnmt1, Gsdmd, Col7a1, Gad1, Sema3c,
Pparg, Hcn1, Ccl2, Rph3a, Mtmr2, Smo, Gfap, Pklr, Htr5b, Nck2, Ntrk2, Cdk1, Rdh9, Axl, Btc, Eomes, Obox6, Casp12, Luzp2, Msln, Igkj1, St6gal1, H1f4, Mapt, Chm,
Luc7l, Cthrc1, Flna, Shoc2, Acvr1c, DFP, Grin2c, Prkar2a, Ghrl, Or8a1b, Gnai2, Sez6, Cdc7, Rgs4, Chrna2, Fos, Mrgprb4, Snord116, Nono, Mllt1, Ephb2, Rab27a, Smpd2, Ctsc, Nr1h3,
Fancd2, Hspa5, Mbtps1, Numbl, Cebpb, RGSC767, Kcnmb4, Tbx3, Adcyap1r1, Junb, Pik3c3, Pla2g4a, Mmp14, RGSC662, Nr0b2, RGSC713, Hdac2, Arg1, MSP4, Sst, Bdkrb1, Mcm4, Adamts4, Sox12, Tgif1,
Hint1, Stk11, Cd83, Fgf10, Scgb1a1, Sufu, Gad2, Hprt1, Rarb, Apool, Jarid2, Slc6a9, Slc39a3, E2f7, Ptgs1, Mtor, Il6ra, Bik, Snx1, Plxnb1, Apobec1, Il4, Pitpnm2, Aqr, Arhgdig,
Tomm34, Mapkapk2, Fzd10, Gsr, Tead4, Pgame1, Vegfa, Tjp3, Spast, Fjx1, Pzp2, Rtel1, Efemp2, Atoh1, Igf2r, Pitx2, Paxip1, Ciita, Hbb-bh1, Gpr55, Sall1, Yy1, Itga2, Bdkrb2, Scx,
Galnt4, Sirt3, Ewsr1, Sirt1, Hdac6, RGSC398, Pax3, Spry1, Use1, Ifnb1, Adam1b, Setdb1, Mfng, Scarf1, Trp73, Supv3l1, Xcr1, Ptprv, Pdcd6, Adam8, Lims2, Tcirg1, Msn, Ncoa3, Atp1a2,
Sez6l2, Plxnc1, Hbegf, Sin3b, Bsp, Bmp2, Fxyd2, Zar1, Il1rl2, Has2, Vtcn1, Robo2, Bbs2, Smad2, Cyp11a1, Cdc45, Mib1, Lmx1b, Mycn, Trib2, Crabp1, Muc1, Apc, Oprl1, Isg15,
Bcam, Ppp1r16b, Ogg1, Cobl, Galnt13, Parvg, Hsf2, Akt3, Procr, Cblc, Akirin1, Prox2, MIR106A-363, Pabir2, Mybl2, Atf7, Pgr, Pcdhac1, Prrx2, Anp32e, Hmgb3, Cd5, S100b, Neurl2, Ntsr1,
Sapcd2, Mir212, Pou4f2, Syt11, Abr, Snx2, Mybl1, Efemp1, Bmi1, Gpr22, Fgf6, Gli1, Kiz, Map3k10, Gp2, Med14, Rab9, Meox2, Tfcp2, Acd, Rbl1, Slc48a1, St3gal2, Med12, Rab3a,
Htr5a, Whto, Errfi1, Arnt, Ikbkb, Sox10, Tmprss13, Gpr151, Tnnt2, Sele, Gdf10, Rbp2, Kdm5a, Gata2, Ccn6, Prnp, Trdc, Slc12a8, Disp1, Per2, Tbx1, Prss16, Gstt2, Mir133a-1, Tln2, Omg,
Rarg, Slc25a4, Mif, Osr2, Gli2, Cecr2, Pawr, Comp, Pla2g15, Tbx19, Agrn, Kcnq1, Endog, Urod, Vtn, Psmd4, Cyp1a1, Ldb1, Intu, Pik3r1, Zfp148, Flt4, Gjc2, Foxa3, Aplp2,
Gp5, Slc45a2, Mrfap1, Map4, Prokr1, Slf1, Grb2, Chic1, Cdx4, Timm23, Faah, Cldn6, Ppp1r15a, Map3k9, Serpinb6a, Sin3a, Atp11c, Fzd1, SKC41, Krt12, Cd52, Syt1, Niban1, Naip1, Defb3,
Cdkn2a, Psen1, Alx4, Sntb2, Vegfd, Alx1, Igsf5, Suz12, Brca2, Adipor1, Cacna1e, Hras, Gpr6, Camk4, Tnfsf13, Insrr, Osr1, Efnb2, Xiap, Birc6, Dtx1, Dnmt3l, Gnai3, Foxo1, Nfix,
Gria1, Pola1, Plk3, Hes3, Sox2, Phex, Pdx1, Morf4l2, Nlgn3, Pax9, Sumo1, Glis1, Acsm3, Socs1, Anp32a, Ccne1, Lmna, Atn1, Prkar1a, Lrrk2, Acr, Oc90, Cd28, Socs3, Ager,
Hfe, Ina, Rpl22, Nodal, Rabgap1l, Epha2, Akt2, Erc1, Ext1, Gab3, Wap, Lrrc17, Rlim, Cd79b, Gna11, Tsg101, Cacng4, Egf, Nab2, Ndn, Sox17, Alb, DJ, Tbx10, Ivl,
Scnm1, Cst7, Dcp2, Xist, Mfn1, F7, Scn5a, Slc17a6, B3galnt1, Nfkbia, Rhbg, Mapk12, Wnk3, Mmp16, Stmn1, Ascl2, Fgfr1, Gabrp, Tbx5, Olr1, G6pc1, Ap3b1, Caly, Lmbr1l, Lmo3,
Parp4, Raly, Dvl2, Pou5f1, Vezt, Neurl1a, Adarb1, Gcnt3, Aldh1a2, Uba7, Gpx4, Trpm5, Gars1, Slc27a2, Eng, Zfp110, Vrk1, Ufd1, Galr1, Nit1, Brsk2, Ung, Kremen2, Agrp, Rab3ip,
Cdx2, Pdgfra, Birc5, S100g, Myo9b, Hmbs, Erbb2, Rela, Tsc2, Gnas, Socs5, Lilrb4a, Ppef1, Shh, Ntf3, Ptch2, Rhpn2, Polr2a, Dmpk, Cul9, Msx2, Igf1, Tbx4, Ccm2, Lepr,
Mir208b, Prdx6, Ooep, Fzd8, Tnfrsf17, Ryr2, Septin3, Pdzd4, Slc20a1, Nefl, Psap, Tpm1, Tcrb, Lrrtm1, Adcy3, Rr383, Pcdhac2, Pyy, Psmg1, Pias4, Nkrf, Trim28, Cd19, Myf6, RGSC990,
Gabpa, MIR106B-25, Bclaf3, Anxa5, C1qa, Ncam2, Kcnn2, Gdf15, Myh9, Adam17, Nr2c1, Tes, Thrsp, Nid2, Lgr6, Khdc3, Tead2, Kif3c, Bloc1s6, Phox2b, Sos2, Vps33a, Tfap2c, Thy1, Tdp2,
Mdm4, Isx, Itpkc, Cort, G3bp1, Mnat1, Lhx6, Dmd, Fgf8, Sphk2, Heyl, Kif1c, Tnp2, Cdc25a, Acvrl1, Srsf3, Fut9, Crebbp, Kcnk7, Smad4, Myog, Rfng, Hif1a, Sun2, Lama1,
Elavl1, Shc1, Vamp3, Rab3d, Vhl, Otx2, Hps5, Xrcc1, Acaa1b, Sirt5, Minpp1, Clcn5, Irf1, Nlrp5, Tubg2, Ighm, Scpep1, Kras, Mgat3, Enpp2, Ilk, Terf2ip, RGSC394, Sim1, Bak1,
Map2k4, Mrtfb, Atoh7, Efnb3, Drd1, Epn2, Dnaja3, Ogt, Csf2rb2, Zscan21, Yes1, Oas1d, Gsx2, Ca14, RGSC510, PCDHG, Ggta1, Dvl1, Kndc1, Ifna6, Wnt2b, Pbx2, Pcdh8, Il17rc, Tnc,
Ubash3a, Ccrl2, Smurf2, Mttp, Rbp4, Ptpn7, Gli3, Avp, Nct2, Snx12, Gabra1, Etv1, Sh2d4a, Zfp423, Actc1, Ireb2, Sdhd, Adora1, Pou3f1, Pim3, Alppl2, Ctsb, Ldlr, Pcyox1, Kcnq1ot1,
Sp2, Zrsr2-ps1, Lalba, Pias2, Vwa1, Apoa5, Zfp57, Egfr, Snai1, Cacng3, Pot1b, Taf9b, Runx1t1, Cdh15, Pkhd1, Stap2, E2f1, Grik4, Hba, Mef2c, Aph1a, Srf, Mycl, Smn1, Kdr, Zbtb7b,
Alkbh3, Rbpjl, Myot, Vmn2r81, Rffl, Rtn4rl2, Prom1, Zfp385a, Nfkb1, Ntrk1, Psen2, Irs2, Mtmr1, Rims2, Pcdha1, Has1, Dnm2, Ptrh2, Bmp4, Ece1, Vil1, Pif1, Thbs4, Npy4r, Ldha,
Slc11a2, Dnajb1, Ednra, Cops5, Gja5

Gene list: MP0000001 mammalian phenotype
